Organism: Homo sapiens
Source: Harmonizome dataset Pathway Commons Protein-Protein Interactions
Set type: interacting protein
Association: protein-protein associations from low-throughput or high-throughput protein-protein interaction data
Measurement: association by data aggregation

Genes (2):
- PCDHB5 (protocadherin beta 5)
- KRT31 (keratin 31)

Set: DGKB
diacylglycerol kinase, beta 90kDa. Diacylglycerol kinases (DGKs) are regulators of the intracellular concentration of the second messenger diacylglycerol (DAG) and thus play a key role in cellular processes. Nine mammalian isotypes have been identified, which are encoded by separate genes. Mammalian DGK isozymes contain a conserved catalytic (kinase) domain and a cysteine-rich domain (CRD). The protein encoded by this gene is a diacylglycerol kinase, beta isotype. Two alternatively spliced transcript variants have been found for this gene. [provided by RefSeq, Jul 2008] (NCBI Entrez Gene Database, 1607)
Link: http://www.ncbi.nlm.nih.gov/gene/1607
